# Brugia embryo

Organism: Brugia malayi
Source: WormBase development annotations

The whole period of embryogenesis, from the formation of an egg till its hatch.

Genes expressed at this stage (1):
- Bma-dpy-18.2 (Uncharacterized protein): WBPaper00005678

Identifier: WBls:0000092
Synonyms: embryo Bma
Parent terms: is a Brugia life stage; is a nematode embryo
